Disease: Adenosine deaminase deficiency
Species: Homo sapiens
Database: DisGeNET, all sources
UMLS: C0268124
Class: Disease or Syndrome

Score 0.3 or more (1):
ADA

Score below 0.1, mostly text-mined (16):
ADA2 CD34 DPP4 IL2RG TLR2 ADCP1 ADK ADSL CECR ITPA JAK3 PNP PAEP RAG1 NT5C2 DCLRE1C
